microRNA set: WP734 Serotonin Receptor 4 6 7 and NR3C Signaling
Species: Homo sapiens
Database: miEAA, miRWalk Pathways mature

microRNAs (56):
hsa-let-7b-5p hsa-let-7e-5p hsa-miR-1-3p hsa-miR-101-3p hsa-miR-103a-3p hsa-miR-122-5p hsa-miR-1229-3p hsa-miR-124-3p hsa-miR-128-3p hsa-miR-130b-3p hsa-miR-148a-3p hsa-miR-155-5p hsa-miR-17-5p hsa-miR-181a-5p hsa-miR-182-5p hsa-miR-183-5p hsa-miR-186-5p hsa-miR-18a-3p hsa-miR-18a-5p hsa-miR-191-5p hsa-miR-192-5p hsa-miR-193b-3p hsa-miR-19a-3p hsa-miR-19b-3p hsa-miR-200b-3p
hsa-miR-203a-3p hsa-miR-215-5p hsa-miR-22-3p hsa-miR-23a-5p hsa-miR-26b-5p hsa-miR-27a-3p hsa-miR-30c-5p hsa-miR-32-5p hsa-miR-320a-3p hsa-miR-320b hsa-miR-324-3p hsa-miR-324-5p hsa-miR-331-3p hsa-miR-335-5p hsa-miR-337-3p hsa-miR-34a-5p hsa-miR-34b-5p hsa-miR-378a-5p hsa-miR-421 hsa-miR-423-3p hsa-miR-424-5p hsa-miR-483-5p hsa-miR-484 hsa-miR-497-5p hsa-miR-590-3p
hsa-miR-615-3p hsa-miR-7-5p hsa-miR-744-5p hsa-miR-92a-3p hsa-miR-93-3p hsa-miR-93-5p
